Organism: Mus musculus
Source: TransmiR v3, literature

Regulated microRNAs, direction not stated (1):
- mmu-mir-208b: PMID 23676496

Transcription factor: Mcat (malonyl CoA:ACP acyltransferase (mitochondrial))
